GO term: Golgi trans cisterna
Species: Mus musculus
Database: Gene Ontology annotations
Description: The Golgi cisterna farthest from the endoplasmic reticulum; the final processing compartment through which proteins pass before exiting the Golgi apparatus; the compartment in which N-linked protein glycosylation is completed.
Identifier: GO:0000138
Parent terms: is a Golgi cisterna
Child terms with annotated genes: Golgi trans cisterna membrane (2)
Aspect: cellular component
Evidence codes: IBA biological aspect of ancestor; IEA electronic annotation; ISO sequence orthology; ISS sequence or structural similarity

Genes annotated directly (9):
- B4galt1 (UDP-Gal:betaGlcNAc beta 1,4- galactosyltransferase, polypeptide 1): located in, IEA; ISO
- Golga5 (golgin A5): located in, ISO
- Hid1 (HID1 domain containing): is active in, IBA | located in, ISS; IEA; ISO
- Sgms1 (sphingomyelin synthase 1): located in, IEA; ISO PMID:14685263
- St6gal1 (beta galactoside alpha 2,6 sialyltransferase 1): located in, ISO
- Tmem59 (transmembrane protein 59): located in, IEA; ISO
- Yipf1 (Yip1 domain family, member 1): located in, ISS; IEA; ISO
- Yipf2 (Yip1 domain family, member 2): located in, ISS; IEA; ISO
- Yipf6 (Yip1 domain family, member 6): located in, ISS; IEA; ISO

Further genes annotated to more specific terms (1):
- St3gal1 (ST3 beta-galactoside alpha-2,3-sialyltransferase 1)
